# positive regulation of G0 to G1 transition

Organism: Gallus gallus
Source: Gene Ontology annotations
Aspect: biological process
Evidence codes: IEA electronic annotation

A cell cycle process that activates or increases the rate or extent of the transition from the G0 quiescent state to the G1 phase.

Genes annotated directly (2):
- RRM1 (ribonucleotide reductase catalytic subunit M1): involved in, IEA
- RRM2B (ribonucleotide reductase regulatory TP53 inducible subunit M2B): involved in, IEA

Identifier: GO:0070318
Parent terms: is a regulation of G0 to G1 transition; is a positive regulation of cell cycle process
Regulates: positively regulates G0 to G1 transition
